Organism: Homo sapiens
Source: Harmonizome dataset PFOCR Pathway Figure Associations 2023
Set type: pathway

Genes (34):
COX11, COX15, COX17, COX7A1, CYCS, MT-CYB, MT-ND1, MT-ND2, MT-ND3, MT-ND4, NDUFA3, NDUFAB1, NDUFB1, NDUFB10, NDUFB2, NDUFB3, NDUFB5, NDUFB9, NDUFC2, NDUFS4, NDUFS6, NDUFS8, NDUFV2, NDUFV3, SDHA,
SDHB, SDHC, SLC25A4, SLC25A6, SPIC, SURF1, UCP1, UCP2, UCP3

Gene set: PMC2148057__F5
GenMAPP view of energy production pathway in MCF-7 and ZR75-1 cells (Pathway Figure Optical Character Recognition, )
Study: PMC2148057
Link: https://pfocr.wikipathways.org/figures/PMC2148057__F5.html
